Organism: Homo sapiens
Source: Harmonizome dataset DisGeNET Gene-Disease Associations
Set type: disease
Association: gene-disease associations curated from genetic association studies
Measurement: genetic association by data aggregation from genome-wide association and other genetic association studies

Genes (34):
- ANOS1 (anosmin 1)
- ARNT2 (aryl hydrocarbon receptor nuclear translocator 2)
- CDON (cell adhesion associated, oncogene regulated)
- CHD7 (chromodomain helicase DNA binding protein 7)
- CRX (cone-rod homeobox)
- FGF8 (fibroblast growth factor 8)
- FGFR1 (fibroblast growth factor receptor 1)
- FLNA (filamin A)
- GDF6 (growth differentiation factor 6)
- GH1 (growth hormone 1)
- GLI2 (GLI family zinc finger 2)
- GPR161 (G protein-coupled receptor 161)
- HESX1 (HESX homeobox 1)
- LHX3 (LIM homeobox 3)
- LHX4 (LIM homeobox 4)
- MT-CYB (mitochondrially encoded cytochrome b)
- OTX2 (orthodenticle homeobox 2)
- PAX3 (paired box 3)
- POMC (proopiomelanocortin)
- POU1F1 (POU class 1 homeobox 1)
- PROK2 (prokineticin 2)
- PROKR2 (prokineticin receptor 2)
- PROP1 (PROP paired-like homeobox 1)
- RALGAPB (Ral GTPase activating protein non-catalytic subunit beta)
- ROBO1 (roundabout guidance receptor 1)
- RSPO2 (R-spondin 2)
- SLC20A1 (solute carrier family 20 member 1)
- SOX2 (SRY-box transcription factor 2)
- SOX3 (SRY-box transcription factor 3)
- TAX1BP3 (Tax1 binding protein 3)
- TUBA1A (tubulin alpha 1a)
- VAX1 (ventral anterior homeobox 1)
- WDR11 (WD repeat domain 11)
- WNT3 (Wnt family member 3)

Gene list: Septo-Optic Dysplasia
Underdevelopment of the optic nerve and absence of the septum pellucidum. (Human Phenotype Ontology, HP_0100842)
Link: https://www.disgenet.org/browser/0/1/0/C0338503
